Factor: ZNF614 (zinc finger protein 614) (part 1 of 2)
Species: Homo sapiens
Database: GTRD 20.06
Method: at least one ChIP-seq meta-cluster of the factor in the promoter, -1000 to +100 bp from the transcription start site

Bound genes (4868):
ATIC, HNRNPH3, IL6R, TMEM150B, USH1G, CCDC102B, ENSG00000282870, ENSG00000228839, PNPLA6, SOCS7, SAMD4B, RSL1D1, UPP1, PAIP1, MIR300, DGCR8, FARP1, REXO4, PARP1, SLC25A26, ASXL2, AC025165.4, ENSG00000268889, ITGB1-DT, UGDH-AS1,
AL161668.1, NDUFAB1, RPL28, HELQ, ZNF585A, MT2A, ENSG00000275944, ENSG00000270316, ITGB3BP, SERPINE1, ST3GAL1, AP002761.4, LINC01607, USP36, TTC23, PRKAB1-AS1, SAFB2, ENSG00000223653, RAB3IL1, OCRL, DHX30, TRIM33, SRP54, CHD2, STX16-NPEPL1,
TRPC7, ZNG1A, LINC02068, KLHL12, ENSG00000100101, TRIM47, BRSK2, GHR, SOD2, OSBPL11, ENSG00000270604, NYNRIN, TSNAX-DT, SPAST, SEZ6, PSMB5, DOCK6, NRBP1, RAB11FIP5, LINC02210-CRHR1, LRRC71, TGS1, FBXO45, FKBP3, MRPL22,
BEND6, ZNF397, DAGLB, PSMD14, YWHAE, XPO6, ELL, DGUOK, GHRL, KPNA3, ZMYND8, STK4, THAP7, PPP1R15A, METTL21A, ENSG00000230216, NAA20, AC142472.1, NEK11, C12orf57, SLC18B1, DNM1, ENSG00000226819, ENSG00000257512, UBASH3B,
ARF6, DUS2, RING1, GNAI2, OSBPL9, DMTF1, ENSG00000255513, CCDC88B, SLC25A36, VPS13D, EFEMP2, COMMD1, ATP6V1A, NXN, SNRNP35, MLLT1, SPC25, AP003119.3, CEMIP, GALM, SACM1L, SH3BGRL3, AL354707.1, ENSG00000269749, JSRP1,
RUVBL1, DAPK2, EPS8, ADGRG6, GAN, RNU6ATAC, SLC22A4, COG1, DNAJC11, ZNF587B, ENSG00000254692, ENSG00000279852, LOH12CR2, ABCC3, FUT5, NGLY1, AGL, ZNF253, LAMTOR5-AS1, LONP1, PDIA5, RAP1B, MOK, WWP2, HAUS5,
PPP2R3B, SUCLA2, SCTR-AS1, RTTN, SLC44A1, SPRY1, LINC01671, AC110769.2, COMMD4, UTP18, ID2-AS1, SEPTIN7P9, GUSBP1, PIGBOS1, HHATL-AS1, LGI4, MAPK8IP2, CAPG, USP3, ZNF443, DHRS4, RNF168, NAV2, ENSG00000258957, RBBP9,
AL390719.2, AL359711.2, LINC03009, FANCD2, NUS1, POFUT3, DCAF17, AC135050.1, INO80B, ENSG00000186854, SRSF3, WRAP53, PTEN, GAPDH, KCNH6, SDR39U1, ENSG00000253666, DNAJC10, RNH1, MYO1F, ENSG00000225806, RNF24, UBL7-DT, GAD1, GFI1B,
TATDN3, TBX3, ABR, ENSG00000236617, MLH3, ZC3H6, ENTPD3-AS1, MIR4470, BMS1P4, HDDC3, FAM133B, PHOSPHO2, YJU2B, ZNF84, ENSG00000272081, KDSR, CACNB1, NDUFV1, MTCO3P47, LARP1B, LINC02980, H1-0, KANSL1, ITGAV, PNN,
ENSG00000262583, NDUFB7, HSPA1B, MIEN1, ZFP36L2, ANP32B, ENSG00000255508, RNU6-728P, DBF4B, USP43, AL450468.2, PRMT5, FDXACB1, TGM2, AC087239.1, CGB2, TYW5, GGT1, AP5Z1, OIP5-AS1, RNF149, USP47, EOLA1, FAH, SGK1,
LAMP1, UBFD1, ACBD4, RHBDD1, ENSG00000229388, NUP50, AL031665.2, TFDP1, NBPF25P, MSH3, ADD3, DST, RNU12, JADE1, TERF2, CAB39L, LOC124904917, ZBTB45, USP37, IST1, ACSS2, ENSG00000275646, SUGT1, S100PBP, DGAT1,
ENSG00000270876, FO704657.1, TTC5, RXRB, CT62, RPL23AP82, ENSG00000272172, SLC25A18, TMEM98, ENSG00000244480, ZKSCAN4, INTS1, BCAR1, ENSG00000270562, USP9X, N4BP1, ZFX, AK3, NDUFV3, SNX22, EMC1-AS1, DDX56, PPM1D, MSI2-AS1, KLHL20,
SVIL, TOMM20, NKPD1, ZNF746, IGF2R, FCHO2, ELANE, FOXA1, CCDC43, SEPTIN7P2, AP1G1, HID1, MARCHF9, OXT, CAPS2, CAPN10-DT, AHSG, CISD2, SRD5A3-AS1, CHTF8, ARSB, PCNA, EXTL3, TIFA, RAB27A,
SLC36A4, C2CD4A, G3BP1, YPEL3, BCKDK, MACROD2, RPS17, ALKBH5, SIRAL2, VIRMA-DT, SLC26A2, LOC101928894, ENSG00000245281, ENSG00000271616, USP33, TMEM144, PRPF18, ST13, NOSIP, KIAA1217, PTRH2, KMT2C, CLDN1, TSPAN10, PNPLA8,
RNU6-1106P, STAG1, STX12, HBS1L, TKFC, BTK, CMTR1, POLR1E, MKS1, ENSG00000276087, GHET1, SLC31A1, LOC100420879, TMEM242, AP1B1, MED22, ENSG00000272752, PDSS1, ENSG00000229143, NOP56, CUEDC2, AC068675.1, CCDC47, SPRYD4, GORAB,
RPL23AP85, BUD13-DT, LINC02453, AL360012.1, ARMC7, FAM186A, DDX51, ACTR8, ENSG00000258728, RNF220, BMS1, MAMDC2, FBXL5, PCNX4, RPS20, KPNA6, HNF1A-AS1, R3HCC1, UGDH, WASF1, AC021549.1, MTA1, RIF1, GNPAT, NDUFS3,
Z82244.2, TRMT61B, SLC38A11, ESAM-AS1, TAB3, KIAA1328, AC093503.1, SRCAP, LDHA, RSPH14, LOC105370460, PTPN9, DCBLD2, ENSG00000267036, INAFM1, Z94721.1, CMTM8, GPR37L1, MALSU1, PDXDC2P-NPIPB14P, TK1, RABL2B, YTHDC2, ALDOA, EPHX2,
ENSG00000166848, AC006157.1, MAP1S, CAPNS1, LARGE1-AS1, SCRT1, KDM3B, UNC45A, YIPF2, ENSG00000227236, DLGAP4, LOC100996437, CLDN16, IFITM3, RBM7, ENSG00000213160, AFM, ST6GAL1, ARHGEF2, SUGP2, USP27X-DT, THADA, DHDDS, ENSG00000263934, ENSG00000266575,
PRKCZ, CORO7, DHRS4-AS1, NDUFA12, ZFAND2A-DT, CSTF1, ENSG00000280607, TNFSF4, ENSG00000279886, WNT2B, CALML4, SCAMP1, RASD1, GNB1, ENSG00000273259, SRRM1, RASGRF1, NSMCE4A, ORAI1, TPK1, RPSAP31, HYAL3, ADNP, POLR2I, N4BP2L1,
HISLA, RMND1, INHBE, AP000842.1, TF, THAP6, H4C12, ARMC6, ENSG00000266501, MINPP1, TRIT1, GK5, CPB2, CYP8B1, PIAS4, COPG1, EFL1, PDCD6, ENSG00000258101, TTC19, METTL25, GOLM2, LNX2, CTNNBL1, PIWIL2,
GNAS, FLT3LG, GEMIN6, ENSG00000259641, ACP3, TEX14BP, PLS1, SCAPER, SCAANT1, ALKBH1, MRPL40, ZNF224, AC008738.1, COPS7A, AC074050.2, SULF2, PDZK1, ARHGEF37, CENPU, GLUL, KNTC1, HP, TOR1B, TASOR2, CCDC12,
MIR4435-2HG, INKA2-AS1, UTP3, GPS2, LRRD1, ENSG00000227702, AATBC, CSTF3, PIGL, LRRC49, CSKMT, GBA2, STAG3L3, SCAP, AL008718.2, AKIRIN1, LINC00222, CCDC83, KIF2A, PPP4R3B-DT, THOC3, RRP15, RNU7-1, NSMCE2, MBP,
RBPJ, ENSG00000262660, RTKN2, RPRM, IL1R1, MAZ, TMBIM1, ENSG00000226314, COQ3, LMBRD2, BBS1, AC007601.2, AGPAT5, TMEM79, ENSG00000272617, AADACP1, CNPPD1, PA2G4, TOP2B, ZNF892, SUB1, RAP1GAP, AC145207.7, SMARCAD1, ATP8B1-AS1,
SLC47A2, MCM7, MANEA-DT, ARL14EP, ACE2-DT, ATG5, SLIRP, GSTA4, SLC27A5, SORBS1, TMA16, TUBGCP3, RNF113A, TUBA1C, ACAA1, WTAP, ENSG00000271443, TAF11, TOP1, ENSG00000228043, FAM228B, ALG14, CUEDC1, MIR549A, PRKACA,
CA2, CHD9, ODC1, USP13, ENSG00000255966, PSORS1C1, ZNF775-AS1, DSP, TLE1-DT, RUSF1-DT, TRIM4, MAPKAP1, ASGR1, METTL9, SAXO4, VGLL4, ENSG00000253633, SCAMP1-AS1, SNHG17, ABCD3, AHSA2P, ENSG00000203709, PDE6D, AL138966.2, SCGB2B2,
AC015795.1, FMN1, MCM8-AS1, ACAP2, SYNCRIP, MED23, POLK, AL118558.3, KIF16B, LOC107984851, LIN54, RBM28, PRMT7, TOR1AIP1, ZNF414, ZNF644, FBXO15, ADPGK, SAE1, NUTM2A-AS1, GFM1, ENSG00000275406, IRS1, MBTPS2, CABP1-DT,
OXSM, YAE1-DT, COX11, SLC25A5-AS1, SLC51B, SDCBP2-AS1, FAM117B, PRKAB2, SCAND3-AS1, LRAT, LEMD3, SNX1, USP38-DT, RO60, HAAO, GGA3, LOC124902769, TBC1D22A, ENSG00000249669, ASF1A, UICLM, UQCC6, ECH1, PIERCE2, TRMT5,
DBR1, MIR4437, NCSTN, RRM1, FGFR2, CORO1A, CISD1, AC078850.2, POP1, ENSG00000279253, PRDX1, LINC00881, DCAF12, ENSG00000276089, PELATON, VTRNA1-3, ABT1, NUPR1, VPS13B-DT, MAPK1IP1L, ENSG00000235042, WDR83OS, BMS1P1, RARA, THAP12,
PRKCQ-AS1, CDRT15P3, NPM1, XRN1, EDEM1, CYP4V2, UCHL5, MIR194-2HG, NCOA7, ZNF623, ARHGEF1, LINC01767, H2BC17, DNAJC28, LACTB2-AS1, ENSG00000229766, ENSG00000233396, GPAA1, CDIP1, CNOT8, ENSG00000255254, OR7E14P, ENSG00000273432, ENSG00000275559, NCK1,
ZNF184, KCNQ1OT1, PCNX1, AGK, RPS19BP1, SNX13, MNAT1, ATF3, GPR158, MINCR, ABCC11, NQO1, MGST2, PJA1, RBM22, KDM8, NFKB2, SFR1, SIX5, LOC124901405, EIF4EBP3, ME2, EIF3G, USP8, ENSG00000262681,
RN7SL2, ENSG00000196096, AC009133.2, RNU5A-1, ENSG00000272524, WASHC2C, LOC105377261, ZNF827, LINC02458, AC016773.1, PSRC1, ANXA2, HNRNPH2, TMEM39A, C1orf105, ABHD14B, ENSG00000249216, RADIL, ENSG00000214900, GNB1L, ZNF696, ENSG00000223398, RPL21, SOWAHC, MAFB,
XPO1, TNFAIP2, VWC2L, TMED1, NDUFC1, MTO1, RC3H1, ZBTB40, AGMAT, SOS1, DHX16, MCTP1, ENSG00000228293, LINC01962, ZNF563, ENSG00000268750, ENSG00000257135, EIF3H, TCF3, SERTAD3, ATP9B, THAP5, ORMDL3, MYOM1, CSRP1,
WTIP, PDS5B, AC134349.1, LDHD, LACTB2, AP3M2, TNFAIP8, ADGRA3, GPHN, PCLAF, NDST2, DDX1, ENSG00000169093, NR1H3, SPOCD1, TBC1D4, LMNTD2, POU4F1, RAD9A, AKAP11, ATP5MJ, GEMIN7, ENSG00000248275, C1QTNF1, MRPL24,
HOMER2, UBIAD1, GRPEL2, NOP53, HIRA, ENSG00000237107, METTL25B, TMEM68, LIMCH1, TSGA10, ENSG00000255432, ABCG2, ENSG00000277072, TGOLN2, EIF3M, AL356310.1, LETMD1, ARMC10, SCFD1, CSTF3-DT, IDH3B, NOC2L, SPATA4, AC092941.2, SLC26A1,
SSTR5, FASTKD3, ZFAND2A, MED15, SEC16A, FAAP20, ASXL1, CDIPTOSP, KDM3A, CRADD, SEPTIN7P13, PAFAH1B3, AC079305.3, CCDC40, STYXL1, TTC14, ZNF571, DENND3, AC139530.1, TSLIG3B, MIR762HG, TXNRD1, RETREG2, ENSG00000227589, IFITM2,
RPS18, TMED3, EIF2D, ZFP36, H2AC10P, MTRR, EFNB1, TRNP1, PDLIM1, SMAD4, ZBTB21, AK9, ENSG00000247199, ALG10B, TYRO3, CXCL12, AC016876.3, TPRG1L, STAG2, CALM3, AL031848.2, MEMO1, ESAM, MACF1, DDX11L5,
SSUH2, DHX57, RFC5, PFKFB2, STMN1, BRD2, LY6G5C, ZNF419, USP32, ELF2, ALKBH2, BBLN, PTRHD1, EARS2, AC005154.4, SPACA9, HDAC7, MEIS1, DNAJC19, TIMM10B, ASB6, ZNF556, NAPB, AFF1, ENSG00000230695,
SRRM3, UQCC4, ENSG00000214369, ISLR2, PNRC2, MIR153-1, WHRN, GATAD2A, POLA1, PTGFRN, CDK1, CEP120, CLEC4OP, TRMT2A, SLC25A19, MRPS9, RIPK2, ZNF570, FAM227B, METAP1D, SLC37A2, ARRB1, DNAJA2-DT, CCT6P1, ATXN2L,
ENSG00000256206, USP19, PSMD1, NCOA3, CDK9, DCDC1, IPO4, GVQW3, SDHAF3, ABHD12, MEPCE, MRPL58, SUGT1-DT, GTF3C5, ATP6V1C1, ADAT2, PMS2CL, WDR44, AL365436.2, AL031432.3, DPP3, SLC37A3, AC092431.1, STX16, ZNF653,
NAGLU, DHFR, PSMG4, STIM2-AS1, AC084871.1, MRPS7, IRF2-DT, NUTM1, LINC02363, LSAMP, ANAPC15, RCAN3, NOMO1, ID1, TSG101, AL353708.3, DUSP6, SPON2, CFAP263, AC231533.1, OAZ3, LOC105372988, MRPL4, TMEM161B-DT, LOC105369167,
ENSG00000229365, SMIM29, ZNF451, CCAR1, LOC105274304, NDUFB6, ABL1, RAB31, TAF9B, MIR132, TIGD2, SPRY2, LINC01322, IGFLR1, SLC22A31, MRFAP1L2, RHCG, TEX2, VPS25, RUNDC3A, UBE4B, AP001496.2, GLIS2-AS1, SLX9, THOP1,
TMEM91, VIRMA, AP003128.1, YWHAB, SERPIND1, POLR1H, AC005696.1, STXBP4, AKAP3, KYNU, DIAPH1, ZNF689, TMEM230, STXBP3, ENSG00000270775, RBM25, CCPG1, FOXJ3, TXNDC15, UXS1, MIR22HG, HMGA1, SBNO1, ZFYVE26, GFI1,
LRRTM3, CDKN2C, FAM151B-DT, ZNF484, CFAP54, SMIM14-DT, SPTLC2, PPP1R3E, NFAT5, DOC2A, CDK5RAP3, ARFIP2, MTHFSD, DLC1, MIEF2, KCTD14, AJ009632.2, CCDC59, NOXO1, RRP12, YARS1, EXOC3L4, ZBTB20, THUMPD2, ENSG00000232202,
ENC1, ENSG00000247844, SFT2D3, ENSG00000236053, TPP1, CPEB3, C11orf65, ENSG00000271853, TMEM245, ETV3, LUCAT1, AC126773.6, SMIM14, DIDO1, ZSCAN9, MSTO1, ENSG00000267239, ROM1, DHTKD1, SLU7, PTCD1, CIT, FIZ1, PTPN18, CFDP1,
ENSG00000254979, NPHP3-ACAD11, FMNL2, AKAIN1, JAML, SPEN, ELK3, RRAGA, AIDA, STMP1, PRPF38A, SPATA20, ACSL6-AS1, CD164, RANBP9, ELL2, NABP2, AP000781.1, ENSG00000259827, EXOC2, AC017104.3, CCDC88A, AC008592.2, NEMF, ELF1,
ZNF385A, AC073263.2, AC104123.1, PABPN1, HERC3, FAF1, APOB, CRELD2, ROMO1, H6PD, RHOA, MRPL30, SKA3, LOC124900192, PARL, ZNF30, MORF4L2, ENSG00000280129, AC090912.1, TNRC6C-AS1, CSRP2, CIAPIN1, MRPL55, DEFB121, ENSG00000260018,
AKAP10, DCAKD, TMEM216, MRPL1, PIK3IP1, ATF4, TUBD1, CSPP1, MTREX, ENSG00000260170, STMN3, ALG11, AC111182.1, ZNF569, LRFN3, ADK, ZNF426, KBTBD6-DT, DUSP19, HS3ST2, ADAM9, SNRPB, STAG3L5P, RAF1, METTL2B,
LINC03146, LMAN1L, NR4A1, PSMA2, CCDC126, ALDH3A2, PRMT1, EPHA1, PPID, ZFHX2, ENSG00000251604, ATP6V0B, NUCLEOLIN, CCZ1, HMOX1, AHCYL1, UBA1, FAM86B2, PCDH9, GRN, IPO8, SCARNA2, CRTAP, UBE2V1P4, FBXW8,
CST9, CREB3, ACOX2, PYGO2, PPP2R1B, KCNB1, RTEL1, GOLGA3, ISG15, TOMM6, ITGA5, MPZL1, AL807740.1, CLUL1, ENSG00000225442, ALG1, SDCBP2, HOXD1, FRG1HP, ENSG00000274430, PEX3, PRKAB1, ENSG00000232874, FNDC3A, IDH1,
CBLN3, MAD2L1BP, NDUFC2, CHM, MAP3K7, TBC1D19, DENND2B, C1QBP, TMEM129, CCDC88C, ENSG00000224032, RASSF7, RND3, ENSG00000260285, NELFCD, GZF1, KCTD20, ADSS1, MRGPRG-AS1, PTPN1, TMEM134, AAR2, THAP10, CCDC112, PRKCQ,
ACE2, SH3YL1, SLC7A6, DPY19L4, POLR3A, HSF2BP, SORL1, ZNF12, TGFBI, FAAH2, AC007663.3, AC103724.3, USP38, MBNL1, STK17B, FANCE, HNRNPA0, DISC1, LOC105377329, TROAP, FGA, AC026202.2, MRPS23, HROB, ENSG00000273249,
NDUFA11, CCZ1P1, TMEM267, EPM2A, CNOT10, IPO13, SEC14L5, LDAH, DNMT3A, MIR3663, KHDRBS1, SPDL1, VMA21, LRRC47, LINC01511, KEAP1, PTGER1, ENSG00000270299, AP000769.2, C8orf33, CDON, Z95114.4, CHRAC1, HCG9, ZNF773,
RNVU1-6, AC015813.1, RPL23AP21, CROCCP2, PSMG3, ZNF593, ENSG00000261717, ZNF461, ENSG00000241146, CLK3, SNRPE, SMG8, HPF1, TUT1, EXD3, VPS37D, HCG27, TGFBR2, NPDC1, CIP2A, MIX23, TAOK1, HDAC11-AS1, ANKRD24, SOAT2,
TSR2, CPT1B, LMF2, TMEM51, BRF2, PKLR, CHD6, NPLOC4, MXRA7, ART4, WDSUB1, IER5, PSMA3-AS1, HMGCS1, SLCO4C1, CFAP61, SH3GL1, ENSG00000236816, KAT6A, UBQLN4, SHOC2, HERPUD1, MIR7-3, LINC00620, SMARCAD1-DT,
BCL6B, RSRC2, GATC, ISM1, HIPK1, SMAD7, SARAF, DNAH14, TIGD1, SF3A3, PSMD9, WDR25, BROX, SMARCD2, CAMKK2, DCAF16, AL023806.1, ZNF282, NUP50-DT, GABARAPL1, UPF1, FIG4, AP005203.1, NRP1, BTAF1,
NDUFV2, ADSL, KLB, FOXO3, TRUB2, KLHL5, DR1, CENPP, TPRKB, PCID2, FAM20C, ENSG00000277112, TEX9, TSKU-AS1, LOC112267969, SSB, AP1S1, ZSCAN22, POC1A, CHILL1, SLC37A4, DNTTIP2, SHMT1, SNORA48, MED24,
EZH2, LOC101929609, ZFAND3-DT, ZNF703, CCDC14, TRAPPC1, ZNF770, KCNS2, PRODH2, TMSB10, ENSG00000255517, ENSG00000181222, SYT17, ARF3, CYP4F11, ENSG00000272438, POLDIP3, NEK5, CSNK1A1, CDKL3, RHOT2, LSM5, PLEKHM3, ZCCHC2, WDHD1,
HEATR5A-DT, FN1, RNU6-678P, MIR3189, ENSG00000260914, TVP23C-CDRT4, LONRF3, DNAAF8, ENSG00000172014, COQ9, POLR2J, DNAJA2, CALD1, PELP1-DT, ZNF226, ASL, NET1, UBQLN1, LRP3, ENSG00000257433, IGHMBP2, CDK10, TOR4A, PPHLN1, ENSG00000152926,
GGCT, VWA7, EEF1A1, AGPS-DT, EVL, WDR11-DT, KLF7, EIF3E, ZNF200, SLC29A1, ENSG00000203546, ENSG00000280400, RFXANK, ANAPC11, WARS2, IFRD1, SLC12A1, MVB12B, IFTAP, XKR9, CA5A, SMAD2, TNPO1, ENSG00000256159, ENSG00000228816,
RPL35AP17, ZNRF3-AS1, PDCD5, ADH6, AL356488.2, FUT6, RPL10, DFFA, PFKFB4, PLSCR4, PSD3, ABHD13, HEMK1, RPL37, RNF19A, COA1, NOL9, EPCAM, LRMDA, RESP18, VDAC3, GLRA1, SLC38A4-AS1, TEDC2, RBM47,
PARN, ENSG00000231988, IQGAP2, ZNF189, CBX2, TRAV41, ASAH1, ACOT6, ENSG00000253852, ENSG00000228624, AL365356.4, TRIM44, CYP2R1, OAZ2, ENSG00000255236, MIR3188, NKAIN4, RANBP6, SESN1, AP3S1, MRPS15, FAM47E, NAMPT-AS1, IFI6, LOC124902108,
GLS2, SEC23A-AS1, PCM1, PFKFB3-AS1, MYO1B, FGG, PRTG, ENSG00000256646, ALDH7A1, TCP11L2, BRI3BP, PDZD7, REV3L, AC009509.2, MIR3912, EPS15, IRF2BPL, AC092720.1, DRG2, PDE8A, ZNF780A, P4HA1, ZSCAN26, SOX2-OT, LDB1,
ENSG00000271284, TNFRSF19, ENSG00000281311, MTIF2, RPS4Y1, ENSG00000272721, SCAF11, GHRLOS, MXD1, TRMT61A, ENTPD6, AL358472.4, MAP4, AC078880.1, AC138932.2, CAPN10, SLK, AL138831.2, ISG20L2, PNKP, SMG6, C11orf98, TRIM39, RMND5B, RABGGTA,
LPAR6, LAMTOR2, SERTAD3-AS1, POM121L2, RIPK1, ENSG00000266904, ATP5PO, ATF6-DT, PDE4C, HIF1AN, PRICKLE3, LINC00240, TTYH1, TYW3, MACROD1, EIF2S2, ENSG00000269961, CASTOR3P, AC005540.1, ENSG00000249679, RNF115, RAB37, ZKSCAN2, SKP1, ACKR2,
CNGA1, PLGRKT, ENSG00000224916, SNHG20, UBR4, ACOT7, UBTD1, ETFRF1, SH3TC1, HPN, FTL, CPSF4L, ENSG00000273154, DDX47, ENSG00000272980, FBXO46, LIN28B, BORA, SPMIP4, DNAJB6, ZNF791, OPA1, SRP9, KNG1, DZIP3,
OMA1, C2CD5, MAPK8IP1, NDUFAF4, MDM4, NEIL2, AC105429.1, ADCK1, NFXL1, PBX3, GPCPD1, FBXL12, NOP10, RRAS, SNORA13, MDC1, EFTUD2, ZNF391, LRRFIP2, BTN2A2, MED28-DT, PTP4A2, PSPH, ENSG00000249673, FOS,
XTBD1, PCTP, AC004233.2, MCM4, ENSG00000273155, SEC14L1, APOF, EDC4, FUBP1, TRBV20-1, EIF4A3, ANLN, CETN3, SCN4B, ENSG00000275871, SCGN, ZNF554, AL645608.8, RN7SL521P, Y_RNA, GTF3C6, BBIP1, QRICH1, NSFL1C, RGS9,
RP9, DPY30, TXNDC5, SLC22A16, AP3S2, LINC02168, C17orf75, CYP2E1, CCNG1, CTR9, ZNF609, INCA1, AC126763.1, DCXR, WWOX, ZBBX, AC118553.1, EXD2, SAR1A, TRPV2, CRYZL2P, GFER, FASTKD2, APBB2, DPP9,
HECTD1, CCDC63, ZNF839, PGAM1, AC093627.3, EVI5L, TBC1D13, AKR1A1, TMCO2, CLCN3, RSAD1, ACY1, ASNSD1, AMZ2P1, NME6, HMGN4, AL139035.1, GRK3-AS1, SLC12A4, BAZ2A, EFCAB7, AC079305.1, DSCC1, GSDMD, SLC22A23,
SHFL, TCERG1, BIN3, SNX17, ENSG00000203761, ZNF56P, CSNK1D, MIR3142HG, VPS33B, FANCI, TBC1D31, SMAD5, TLL2, ZFYVE16, RNU6-599P, NDUFA6-DT, TMEM128, LRRC40, MARCKSL1, SH3BP1, PFN4, FRG1CP, TOB2, HMGXB3, GORAB-AS1,
ZNF684, MRPS18C, ICE2, PADI2, EPHB4, TRAF3IP2-AS1, ENSG00000278400, AL358790.1, SCG3, BCL10, INO80C, AC008735.2, BLVRA, AC012366.1, TTLL11, AL513320.1, TRBV29OR9-2, EIF4EBP2, PPT1, CORO7-PAM16, RBM17, PC, TTR, TIGD5, PPIP5K2,
ARHGAP24, SLC13A3, DDX23, ENSG00000279407, GABRE, ACAD9, PXYLP1, ENSG00000270549, LOC127814295, STIL, BPHL, RAP2A, RBM19, TAF13, GUK1, AC009126.1, CSRP1-AS1, LINC00479, ARHGAP18, HSF4, TMEM106C, LINC00528, GNPTG, SH2D2A, HTR1A,
CLDN14, C1D, UACA, ZNF638, HES1, COPS9, CCDC82, POLM, IL17B, GEMIN4, SMG1P1, OBSL1, SAP30-DT, CPSF1, ZNF670, ZBED11, PPM1J, STK4-DT, PIM1, HSPA9, STARD6, HTD2, ENSG00000233825, NR3C2, ANKHD1,
CHEK2, ADAP2, PLEKHG5, FNBP4, CDC40, MSR1, PRPF3, RAD1, TRPV3, SNF8, MIR429, RPS24, ENSG00000237980, TPGS2, PRLHR, ENSG00000220347, SLC9A3-OT1, THOC2, FAM107B, VPS18, ENSG00000215447, AC018653.1, JPX, TLE1, ZNF721,
SCN2A, ZNF271P, DPF2, MED15P9, LOC124900339, STAG1-DT, DHX8, ENSG00000259467, ZER1, POLR2J4, HAGH, BLOC1S5, METTL5, ESCO1, DOLK, MRPS17, AC114730.1, MCUB, CSRNP2, ANO3, EMC7, MAP3K13, OBSCN-AS1, DDB1, ZNF143,
CDK7, COL22A1, RNY4P10, SRSF11, ELOVL6, TMEM80, ZFP62, CARD19, CUL4A, UTP14A, PFN2, CCDC142, KRTDAP, TRA2A, EIF4E2, IL18R1, PRR14L, PPP2CB, ENSG00000279691, ENSG00000258704, CFAP298-TCP10L, EXOSC9, ZBTB38, AC010198.1, NEURL3,
GSR, PRKCSH, LNCTAM34A, DMAC2, RNU1-38P, RPH3AL, FAM76A, TAP1, SFXN3, ENSG00000273015, TAF1C, H1-5, P2RX6, VKORC1, VSIR, FKTN, LINC00853, AL031274.1, PRC1, SEMA3G, MTERF4, SLC45A4, SYF2, PHB1, DLGAP4-AS1,
ENSG00000258256, LHPP, DYRK4, MYO9B, STK25, ENSG00000223745, GRK3, ACTL6B, GDNF, MRPL3, AC104662.2, SAXO1, LINC02733, PPARGC1A, MRRF, MARK3, ARMC5, JUNB, TRCR1, ENSG00000238123, DNAI1, CALM1, KNL1, FNBP1, RRP1B,
ALAD, ENSG00000279140, UBR1, ARHGAP40, HMGB1, FHL2, NDUFS7, CRLF3, MCAT, ENPP3, KRR1, HSPA1L, NOC3L, IGFBP3, SLC1A5, MICU2, SLC38A6, TTC39A, PPP4R3B, TAS1R1, SLC25A23, VEGFD, PELP1, SLC35B1, ATAD2,
ENSG00000176124, DHX34, AL136301.1, TAP2, ECI1, WIPF2, NDUFAF1, SNORC, PPIL6, SYVN1, ANAPC16, GTF2H5, TACO1, PPM1H, VARS2, AL163953.1, ANGEL1, ENSG00000245750, NLRC4, RBSN, SLC25A17, PLEKHA3, PRPF40B, OGFR-AS1, EPHB3,
CUL9, RGS3, PEX26, LNCOC1, DHX33, DSG2, AKTIP, RPL36, RNA5SP477, AC068418.1, CFAP69, FAABTP, CHCHD7, CIB4, ENSG00000245322, PLOD1, MTUS1, ZNF248, AQR, ENSG00000197099, TACR1-AS1, ADRA1A, DNAJB4, AOC2, LOC107986277,
BCAS1, MCRIP2, APBA1, ZNF581, MAP2K2, SCG5, EIF1AD, CACYBP, AP001412.1, KANK1, CRKL, RNU5B-1, LRG1, COL9A3, SLC2A4RG, TMEM106B, PSMD8, UGT2A3, YPEL1, AC011815.1, CDCA5, ALG12, UPF3A, MSX1, CYP1B1-AS1,
ERN1, ITGB1, MERTK, CXXC5, PLAAT5, TAFA2, HNF4G, C6orf47, ELMO1, LOC124904769, SNORD118, CLIC4, ENSG00000186184, CGGBP1, GHITM, OXR1, HCG15, SIAH1, TMC7, SPAG4, TMT1B, DOCK4, GPR6, SPOP, PIKFYVE,
SLC39A11, LRRC8A, SSH3, EEF2K, ENSG00000270607, MIR5091, FIGNL1, ENSG00000255439, CDK11A, EIF3B, THAP4, HSD52, TRIM27, RBBP8, ESPL1, SH3D19, TMEM177, ALKBH3, IGF1R, ENSG00000231703, CAND1, TOMM7, ETHE1, ENSG00000263307, ENSG00000198948,
CAB39, CHRNB2, TTLL12, STARD13, ADRM1, RHEX, GGCX, ENSG00000258881, INTS14, ZBED4, SNORD43, ZSWIM9, ACOT13, HPS4, EEPD1, TFAM, ZNF143-AS1, VRK3, RNF7, ENSG00000236514, PBK, PABIR1, ADPRS, ACBD5, EPHX1,
TMEM218, AC090229.1, PTPRS, NOXA1, ENKD1, USHBP1, COCH, KLHL27, DCUN1D4, RN7SK, NUP214, LOC124905134, DENND3-AS1, GDF15, ENSG00000249540, MT1X, ENSG00000276470, RNU6-323P, PIK3CB, C6orf89, KCNJ11, PTMA, MPI, ENSG00000229862, NPPB,
NKAPP1, TGIF1, TBCD, NCK1-DT, FRS2, KLC2, ENTPD5, EXOSC3, GGA2, ZNF557, EPRS1, ENSG00000186301, GTF2E2, SCRIB, MIR3613, AC020931.1, RAP2C-AS1, CDKL1, TJAP1, NUP153, REPS1, SNHG33, ZPR1, BRAF, DTX3L,
TRAPPC12, ENSG00000279446, PDHB, ZNF398, ENSG00000250362, RPS10-NUDT3, KLLN, NCOA2, TMEM41B, LINC01126, FGF9, NOL7, ENSG00000275395, SPA17, RNF14, ARHGEF17-AS1, BEND3, ENSG00000256950, MTERF3, RNU6-745P, ZBED6, SCAMP5, ANKRD40, SNORA78, LGR4,
MAP3K6, TBCB, SNX4, AC132872.1, GLUD1P2, DRAP1, CD27-AS1, MAP3K11, CPD, FGFR1, CDKN2AIP, SLC39A1, TMEM41A, FCHO1, KRAS, C5orf34, ZZEF1, LINC01089, ETNK2, GIN1, CLASP1, UGT2B4, DPY19L1, PSMD11, RPS7,
NFIB, AC010336.1, RPL3, NUB1, AC114956.3, SLC25A1, CFAP68, TBL1XR1, CCDC57, CCL20, MMP11, SEC13, CNBD2, CTIF, EXOSC5, PTDSS2, EGLN3, STARD3, NFKBIA, CDK12, ELOVL3, ABCA17P, RFESD, AOPEP, PRR4,
LRP6, LINC01484, CCDC13-AS1, F5, HEATR1, MAB21L3, PIGH, ENSG00000260213, SYMPK, ABCB10, DTD2, STOML2, HAUS8, PMF1, ABHD3, PXK, SLC25A28, SAAL1, BUD13, PLA2G4C, DDX41, PGP, SYNM, APLF, AC007029.1,
ACSL6, PPP1R37, SAFB, MFF, MRPL50, PITHD1, NFYB, SLC9A1, RANBP3-DT, MYC, MYO7A, Metazoa_SRP, COPS2, MIS12, ARMC9, PRSS27, RPL6, AC118754.2, WASHC2A, MRPL46, LINC01409, ENSG00000255585, ZNF670-ZNF695, MIR4757, ENSG00000228327,
MARK4, AC022511.1, DENND10, FPR1, TNFRSF8, ZC3H14, ENSG00000273297, MRPL32, YAP1, GFM2, UTP6, COX16, CBFA2T2, MAFA, HEMK2, NECTIN2, CNIH2, ZNF529, PLEKHG4, ENSG00000279663, ZNF501, AP1M1, PWWP3A, ARGLU1, PKD1P6,
SNX8, VSNL1, AC009087.1, RBMX, CRYZ, PUS7L, PARP9, CRYGC, SEMA6A, ENSG00000225046, RASSF4, FAU, KIFC3, KPNA7, NUDC, ANKS1A, ENSG00000279068, PXMP2, MATCAP2, CRYBG3, PDCD11, NAA15, TRIM13, FRG1BP, DLEU2,
CHIAP1, ABRAXAS1, RFK, YWHAQ, PIMREG, TCAF1, VMAC, BMI1, ZNF841, TRIB1, GSK3A, ETV2, ANKRD20A5P, NCOA4, FAM151B, ENSG00000245910, EIF4A1, GUCD1, BNIP3, ENSG00000254854, RN7SL346P, BAIAP2, CDC42EP4, MAGT1, FTCD,
ATXN7, RNVU1-14, AC011005.4, NYAP1, TPM1, MTUS1-DT, LRRC75B, GPKOW, DHPS, PSMC5, LIN28B-AS1, TADA1, KIF15, NUMA1, TMBIM6, EML3, ANKRD46, MAGI2-AS3, USPL1, LYSMD1, ENSG00000246250, ENSG00000237494, EIF5B, ENSG00000261348, EIPR1,
ENSG00000227775, AC016027.1, HEYL, TCEA1, PCBP1, FRY, OCEL1, DSC2, EAF1, NPHP1, SIDT2, HNRNPAB, ALDH1A2, PJA2, SUCLA2-AS1, TNFRSF10C, ARL8B, RANBP1, BIRC5, KARS1, TSR3, CCDC159, WARS2-AS1, SAYSD1, HIKESHI,
SRCIN1, QSER1, MON1A, COG8, ARHGAP25, CEP43, STAU2-AS1, ZNF317, POLR3E, HDAC5, ATP5MC3, MIS18BP1, TRIM25, CCN2, U2AF2, MED28, REV1, AC080013.5, OSBPL7, MRPL53, GARS1, FANCA, ZC3H11A, NSL1, ADHFE1,
DSEL-AS1, HNRNPF, ENSG00000115239, EEF1G, PLEKHA8, AC022146.2, ACTR3, BATF2, ENSG00000231170, RN7SL688P, SLCO2B1, ENSG00000279742, SURF2, POR, SMG5, SLC24A1, RBAK-RBAKDN, MAP3K4, VPS29, ALG10, CCT4, TXNDC9, CEP57L1, TLE2, WIPI2
